Rucervus duvaucelii: curated Gene Ontology annotations
Source: UniProt-GOA
Evidence codes: ISS sequence or structural similarity

mitochondrial inner membrane (cellular component, GO:0005743)
- MT-CYB (Cytochrome b): located in, ISS
